GO term: ADP reductase activity
Species: Macaca mulatta
Database: Gene Ontology annotations
Description: Catalysis of the reaction: dADP + thioredoxin disulfide + H2O = ADP + thioredoxin.
Identifier: GO:0051061
Parent terms: is a ribonucleoside-diphosphate reductase activity, thioredoxin disulfide as acceptor
Aspect: molecular function
Evidence codes: IEA electronic annotation

Genes annotated directly (1):
- RRM1 (ribonucleotide reductase catalytic subunit M1): enables, IEA
